# Acute Lung Injury

Organism: Homo sapiens
Source: miEAA, MNDR precursor

microRNAs (139):
hsa-mir-526a-2, hsa-mir-138-2, hsa-mir-550a-1, hsa-mir-218-2, hsa-mir-19b-2, hsa-mir-521-2, hsa-mir-1302-6, hsa-mir-135a-2, hsa-mir-329-2, hsa-mir-9-3, hsa-let-7f-1, hsa-mir-550a-3, hsa-mir-1302-7, hsa-mir-518a-1, hsa-mir-26a-2, hsa-let-7a-2, hsa-mir-514a-3, hsa-mir-516a-1, hsa-mir-133a-1, hsa-mir-329-1, hsa-mir-9-2, hsa-mir-371a, hsa-mir-30c-2, hsa-mir-514a-1, hsa-mir-103a-2,
hsa-let-7a-1, hsa-mir-450a-2, hsa-mir-548a-1, hsa-mir-509-2, hsa-mir-664a, hsa-mir-550b-1, hsa-mir-1302-5, hsa-mir-30c-1, hsa-mir-509-3, hsa-mir-196a-1, hsa-mir-1302-1, hsa-mir-521-1, hsa-let-7f-2, hsa-mir-135a-1, hsa-mir-378d-1, hsa-mir-125b-1, hsa-mir-550b-2, hsa-mir-516b-2, hsa-mir-199a-1, hsa-mir-376a-2, hsa-mir-9-1, hsa-mir-512-2, hsa-mir-451a, hsa-mir-450a-1, hsa-mir-519a-1,
hsa-mir-133a-2, hsa-mir-3179-1, hsa-mir-7-3, hsa-mir-101-2, hsa-mir-24-2, hsa-mir-7-1, hsa-mir-515-1, hsa-mir-101-1, hsa-mir-1233-2, hsa-mir-124-2, hsa-mir-103b-2, hsa-mir-129-2, hsa-mir-128-1, hsa-mir-194-1, hsa-mir-26a-1, hsa-mir-320b-1, hsa-mir-29b-2, hsa-mir-1-1, hsa-mir-513a-1, hsa-mir-1302-2, hsa-mir-548a-3, hsa-mir-199a-2, hsa-mir-663a, hsa-mir-7-2, hsa-mir-516a-2,
hsa-mir-1972-1, hsa-mir-105-2, hsa-mir-3130-1, hsa-mir-181b-2, hsa-mir-19b-1, hsa-mir-92a-2, hsa-mir-941-3, hsa-mir-153-2, hsa-mir-124-1, hsa-mir-486-1, hsa-mir-1285-1, hsa-mir-1233-1, hsa-mir-3179-2, hsa-mir-320b-2, hsa-mir-24-1, hsa-mir-138-1, hsa-mir-196a-2, hsa-mir-548d-2, hsa-mir-105-1, hsa-mir-941-1, hsa-mir-378d-2, hsa-mir-92a-1, hsa-mir-1-2, hsa-mir-218-1, hsa-mir-548a-2,
hsa-mir-526a-1, hsa-mir-509-1, hsa-mir-181a-1, hsa-mir-550a-2, hsa-mir-515-2, hsa-mir-128-2, hsa-mir-320d-1, hsa-mir-1184-1, hsa-mir-151a, hsa-mir-3130-2, hsa-mir-3179-3, hsa-mir-1285-2, hsa-mir-194-2, hsa-mir-129-1, hsa-mir-519a-2, hsa-mir-181a-2, hsa-mir-514a-2, hsa-let-7a-3, hsa-mir-518a-2, hsa-mir-1302-4, hsa-mir-548d-1, hsa-mir-320c-2, hsa-mir-320d-2, hsa-mir-181b-1, hsa-mir-513a-2,
hsa-mir-941-4, hsa-mir-516b-1, hsa-mir-320c-1, hsa-mir-124-3, hsa-mir-29b-1, hsa-mir-103b-1, hsa-mir-512-1, hsa-mir-103a-1, hsa-mir-1302-3, hsa-mir-125b-2, hsa-mir-153-1, hsa-mir-203a, hsa-mir-1302-8, hsa-mir-376a-1
